microRNA set: RP1-239B22.5
Species: Homo sapiens
Database: miEAA, NPInter mature

microRNAs (13):
- hsa-miR-106a-3p
- hsa-miR-139-3p
- hsa-miR-144-3p
- hsa-miR-186-3p
- hsa-miR-221-3p
- hsa-miR-27b-3p
- hsa-miR-301a-3p
- hsa-miR-454-3p
- hsa-miR-485-3p
- hsa-miR-582-3p
- hsa-miR-613
- hsa-miR-6504-3p
- hsa-miR-7-2-3p
